glutamate racemase activity
Rattus norvegicus, Gene Ontology annotations

Catalysis of the reaction: L-glutamate = D-glutamate.

Identifier: GO:0008881
Parent terms: is a amino-acid racemase activity
Aspect: molecular function
Evidence codes: IDA direct assay; IEA electronic annotation

Genes annotated directly (1):
- Sdsl (serine dehydratase-like): enables, IDA PMID:33079132; IEA
